Organism: Homo sapiens
Source: Enrichr library HuBMAP ASCTplusB augmented 2022
Set type: marker genes of a cell type
Resource: https://hubmapconsortium.github.io/ccf-asct-reporter/

Genes (102):
- PARVB (parvin beta)
- SPHK1 (sphingosine kinase 1)
- CD209 (CD209 molecule)
- CERCAM (cerebral endothelial cell adhesion molecule)
- LILRB4 (leukocyte immunoglobulin like receptor B4)
- C1QA (complement C1q A chain)
- LILRA6 (leukocyte immunoglobulin like receptor A6)
- MS4A2 (membrane spanning 4-domains A2)
- ANGPT2 (angiopoietin 2)
- CD68 (CD68 molecule)
- GPR34 (G protein-coupled receptor 34)
- CYTH4 (cytohesin 4)
- HMOX1 (heme oxygenase 1)
- CDH5 (cadherin 5)
- FOLR2 (folate receptor beta)
- RNASE1 (ribonuclease A family member 1, pancreatic)
- FPR3 (formyl peptide receptor 3)
- CCR1 (C-C motif chemokine receptor 1)
- LILRB2 (leukocyte immunoglobulin like receptor B2)
- P2RY13 (purinergic receptor P2Y13)
- CIITA (class II major histocompatibility complex transactivator)
- FCGR2C (Fc gamma receptor IIc (gene/pseudogene))
- CYBB (cytochrome b-245 beta chain)
- PLBD2 (phospholipase B domain containing 2)
- ST3GAL1 (ST3 beta-galactoside alpha-2,3-sialyltransferase 1)
- CLEC1A (C-type lectin domain family 1 member A)
- NFAM1 (NFAT activating protein with ITAM motif 1)
- CD99L2 (CD99 molecule like 2)
- DLST (dihydrolipoamide S-succinyltransferase)
- OAF (out at first homolog)
- MS4A4A (membrane spanning 4-domains A4A)
- SIGLEC1 (sialic acid binding Ig like lectin 1)
- DIPK2B (divergent protein kinase domain 2B)
- HAVCR2 (hepatitis A virus cellular receptor 2)
- SLCO2B1 (solute carrier organic anion transporter family member 2B1)
- IGSF6 (immunoglobulin superfamily member 6)
- ZNFX1 (zinc finger NFX1-type containing 1)
- RCSD1 (RCSD domain containing 1)
- SH2B3 (SH2B adaptor protein 3)
- RASGRP4 (RAS guanyl releasing protein 4)
- PECAM1 (platelet and endothelial cell adhesion molecule 1)
- MYO1F (myosin IF)
- AVPR1A (arginine vasopressin receptor 1A)
- CTSZ (cathepsin Z)
- LRRC25 (leucine rich repeat containing 25)
- ERGIC1 (endoplasmic reticulum-golgi intermediate compartment 1)
- SHE (Src homology 2 domain containing E)
- CD163 (CD163 molecule)
- STK10 (serine/threonine kinase 10)
- PLEKHO2 (pleckstrin homology domain containing O2)
- GIMAP1 (GTPase, IMAP family member 1)
- ITGA5 (integrin subunit alpha 5)
- MPEG1 (macrophage expressed 1)
- SIGLEC9 (sialic acid binding Ig like lectin 9)
- VSIG4 (V-set and immunoglobulin domain containing 4)
- SFXN3 (sideroflexin 3)
- CSF1R (colony stimulating factor 1 receptor)
- ADGRE5 (adhesion G protein-coupled receptor E5)
- F13A1 (coagulation factor XIII A chain)
- HLA-DQA1 (major histocompatibility complex, class II, DQ alpha 1)
- TLR8 (toll like receptor 8)
- EMCN (endomucin)
- CTSB (cathepsin B)
- CTSL (cathepsin L)
- CD93 (CD93 molecule)
- LILRB5 (leukocyte immunoglobulin like receptor B5)
- SLC36A1 (solute carrier family 36 member 1)
- WDFY4 (WDFY family member 4)
- CD180 (CD180 molecule)
- MS4A7 (membrane spanning 4-domains A7)
- LYVE1 (lymphatic vessel endothelial hyaluronan receptor 1)
- CSF3R (colony stimulating factor 3 receptor)
- PLEK (pleckstrin)
- CD84 (CD84 molecule)
- CD34 (CD34 molecule)
- HCK (HCK proto-oncogene, Src family tyrosine kinase)
- SPARCL1 (SPARC like 1)
- LAIR1 (leukocyte associated immunoglobulin like receptor 1)
- C7 (complement C7)
- STAB1 (stabilin 1)
- FGD5 (FYVE, RhoGEF and PH domain containing 5)
- C1QC (complement C1q C chain)
- ZNF366 (zinc finger protein 366)
- P2RY14 (purinergic receptor P2Y14)
- TAL1 (TAL bHLH transcription factor 1, erythroid differentiation factor)
- ENG (endoglin)
- AIFM2 (AIF family member 2, ferroptosis suppressor)
- LYZ (lysozyme)
- FGL2 (fibrinogen like 2)
- ITGAL (integrin subunit alpha L)
- GIMAP8 (GTPase, IMAP family member 8)
- NCKAP1L (NCK associated protein 1 like)
- C1QB (complement C1q B chain)
- TLR7 (toll like receptor 7)
- PPP1R18 (protein phosphatase 1 regulatory subunit 18)
- MS4A6A (membrane spanning 4-domains A6A)
- FGD2 (FYVE, RhoGEF and PH domain containing 2)
- FCN1 (ficolin 1)
- MRC1 (mannose receptor C-type 1)
- RIPOR1 (RHO family interacting cell polarization regulator 1)
- ITGAX (integrin subunit alpha X)
- FCGR2B (Fc gamma receptor IIb)

Gene list: macrophage - Skin
